Organism: Homo sapiens
Source: Enrichr library BioPlex 2017
Set type: proteins that physically interact with the named protein or belong to its complex
Resource: http://bioplex.hms.harvard.edu/

Genes (17):
ZNF264 CDC16 ZNF550 SYCE3 ZNF133 QPRT ZNF695 ZNF254 ZNF331 CNKSR1 RFPL4B ZNF764 NTAQ1 ZNF324B ZNF483 ZIM2 ZNF785

Gene set: TRIM24
